Organism: Homo sapiens
Source: Harmonizome dataset DISEASES Text-mining Gene-Disease Association Evidence Scores
Set type: disease
Association: gene-disease associations from automated text-mining of biomedical literature
Measurement: association by text-mining

Genes (260):
GJB2, GJB6, SLC26A4, TMC1, MYO15A, POU3F4, TMPRSS3, OTOF, TECTA, GJB3, MYO7A, CDH23, MYH14, PJVK, TMPRSS4, UCN, TMIE, KCNQ4, PCDH15, TPRN, GSDME, GRXCR1, POU4F3, CLDN14, LHFPL5,
USH1C, STRCP1, STRC, WHRN, GIPC3, GJC3, MYO3A, COCH, TRIOBP, SLC26A5, FOXI1, GPSM2, MARVELD2, MYO6, OTOG, COL11A2, OTOA, ILDR1, ESPN, TECTB, PPP1R18, COL11A2P1, TRMU, MYO1A, CRYM,
SLC17A8, LOXHD1, GTPBP3, ELMOD3, CEMIP, WFS1, ZAN, CIB2, MRPS12, ZNF57, MTO1, DCANP1, ESRRB, GPR139, PRPS1, CEMIP2, GJB4, PDZD7, ZFAND5, TMC3, MSRB3, RAB8B, USH2A, SLC26A2, GJD4,
ADGRV1, TMPRSS5, USH1G, TBC1D24, CFAP410, GRHL2, KCNJ10, HMX3, PTPRQ, QSOX2, SYT14, FAM3D, MIR96, LHFPL3, LRRC18, CEACAM16, CCDC50, ZNF664, SLC26A3, FAM3C, MYO1F, EMG1, TIMM8A, SLC37A1, CRYGN,
BSND, FAM3A, SYT3, EYA4, MYH9, DIAPH1, ATP8A2, TFB1M, ARHGAP17, KPTN, DCBLD2, PFKL, EMILIN2, SEMA4C, COBLL1, SLC26A8, GTF2H2, APPL1, GIPC2, GJA1, SLC26A6, MYO9A, GJB5, MRPL12, SIX1,
UBE3B, SLC26A7, INSC, ANO10, TPCN2, CATSPER2, ADARB1, RPS6KA6, COL4A5, BTF3, TJP2, ATE1, UBASH3A, CRYBA2, SLC26A9, RGS19, RAB40AL, SLC30A5, NUDT9, ZNRF4, GSDMA, MIR183, DIAPH3, RDX, CRYL1,
DOCK5, DOCK2, DYNC2H1, ARL2, OPRD1, KALRN, PHKB, INTS11, GNAZ, SLC25A6, CRYBB3, PANX2, VAMP1, FAM3B, DOCK4, DEFA3, CIB1, CLRN1, DNAH12, DNAH14, GBA2, HPN, BLTP1, FZD10, CISD2,
GSTT2, GSTT2B, PDE9A, GJA3, CRYBA4, NEUROD1, SHANK2, PCBD1, CRYBA1, SLC17A5, NID1, PRMT2, BDP1, P2RX2, EHMT1, KCNK6, MYOF, DIO3, SERPINB6, TFF1, VANGL2, GIPC1, RAD17, ACTG1, LIG3,
DNAH9, SCN3A, ST6GALNAC1, ANK3, C1QBP, COL4A6, GJC1, CRYBB1, FNDC3A, DYNC1H1, GH2, RHOA, DNAH5, CORIN, DLX5, SLC19A1, NEUROG1, DIO2, CLCN7, CSNK2A1, PCNT, EYA1, FGF9, CHM, GK,
SULT2B1, SARS1, AQP3, FBXO17, TRPV4, DNAJB1, ATP2A2, PGRMC1, FGF1, COL11A1, GNB1, BTK, TFF2, OCA2, SOX2, PAX2, ALAD, TNFRSF14, TFAM, TFF3, PDGFRB, FMR1, PTPRS, FGF19, GRIA3,
ABCG1, MMP11, C3, PRKN, DYSF, CCL4, MPZ, HSP90AA1, MAP4, NDP

Set: nonsyndromic deafness
An auditory system disease that is associated with permanent hearing loss caused by damage to structures in the inner ear and/or the middle ear, which is not associated with other signs and symptoms. (Human Disease Ontology, DOID_0050563)
